# Band 3 cytoplasmic domain

Organism: Homo sapiens
Source: Enrichr library InterPro Domains 2019
Set type: genes whose proteins contain a domain or belong to a family
Resource: https://www.ebi.ac.uk/interpro/

Genes (9):
- SLC4A1 (solute carrier family 4 member 1 (Diego blood group))
- SLC4A10 (solute carrier family 4 member 10)
- SLC4A2 (solute carrier family 4 member 2)
- SLC4A3 (solute carrier family 4 member 3)
- SLC4A4 (solute carrier family 4 member 4)
- SLC4A5 (solute carrier family 4 member 5)
- SLC4A7 (solute carrier family 4 member 7)
- SLC4A8 (solute carrier family 4 member 8)
- SLC4A9 (solute carrier family 4 member 9)
